Set: LS411N
Species: Homo sapiens
Database: Harmonizome dataset CCLE Cell Line Gene Expression Profiles
Description: disease: colorectal carcinoma (Cell Line Ontology, CLO_0007406)
Set type: cell line
Association: gene-cell line associations by differential expression of gene across cell lines
Measurement: gene expression by microarray

High expression (207):
RASL11A, ZNF33B, SMOC2, PGGT1B, DDX6, TMEM144, LYZ, PLA2G2A, CD46, GLS2, FAM201A, TMED6, ATE1, MCM9, ECT2, SERPINA4, CCDC186, MORC4, TUBE1, ESCO2, EPHB3, FBXO4, PGM5, TESC, NMNAT3,
HOXC5, SLC12A2, STOX1, RIPPLY1, PCBD1, CIMIP2C, H1-5, SYCE3, CDC40, THNSL1, FABP6, HDAC1, TXNRD3, SOWAHA, EHF, SAXO5, ACBD5, OLFM4, TST, RASSF3, LOC100506125, TTC19, NHLRC2, KREMEN1, SLC28A3,
EIF2A, RNF128, ZNF277, SETD9, SLC5A1, GIPC2, ZIC5, NEK4, BCL2L14, ESCO1, PAPOLA, LRRC58, NT5DC1, CABP1, LARP4, USF3, COLGALT2, MGAT5, YBX2, PEX7, NHEJ1, PPA2, TSC22D1, ZMYM5, SUGT1P3,
NSMCE4A, ARID5B, PPA1, PRELID2, NAA16, MT1G, CASC2, SRD5A1, PSMG2, TTC12, PLEKHB1, TRUB1, TMEM170A, SNORC, CYMP, MYH4, CCSER2, SLC9A3-OT1, HNF4G, MAPKAPK5, CSKMT, HELLS, FGF4, SAT1, PRDX3,
RAD54B, FAIM2, NEK3, ZNRF3, IL20RA, RAD51D, MAPK8, ST7-AS1, GP2, ZDHHC20, GK5, DDX3X, LGR5, RNF6, ASCL2, LIAT1, MRPL42, HINT3, SLC17A4, BDH1, PANK1, STX3, DGKH, ARPIN, ETNK1,
LENG9, ZUP1, PEX5, SCYL2, ENPP3, EEF1AKMT2, ZFP62, MANSC1, ANKRD40CL, TOX3, ALOX12B, PRSS1, LOC100288152, KITLG, SUPT4H1, RAP1GAP2, COX15, NOXO1, SLC68A1, C1QBP, PUS7, POFUT3, TIGD4, ESD, SEMG1,
NIPSNAP2, RNF148, SORBS1, CNIH1, GGCT, AMD1, SNHG5, CHRM3, HAUS6, MRPS35, MANEA, SUGT1, SYNPR, FERMT1, UQCRC2, PCSK6, PEX11G, PRKAG1, NFXL1, AGMAT, NUP43, MTPAP, CEP72, VSNL1, SMC3,
SLC25A40, NUDT15, KCNQ1, CEP76, FCGBP, PAK6-AS1, SDHD, FCAMR, CIAO2A, IL17D, CAMLG, ALG5, DCAF16, ZNF721, TNFRSF11A, C9orf152, PRPS2, MPHOSPH9, PPM1L, BRAP, GPT2, EPHB2, FAM199X, GASK1B, ZNF800,
RPL28, RGMB, AP1AR, NUP62CL, PON3, ABHD6, PLEKHG6

Low expression (147):
- ZKSCAN4 (zinc finger with KRAB and SCAN domains 4)
- ZNF227 (zinc finger protein 227)
- SKIC2 (SKI2 subunit of superkiller complex)
- SMG8 (SMG8 nonsense mediated mRNA decay factor)
- STAT3 (signal transducer and activator of transcription 3)
- ANKRD36BP2 (ankyrin repeat domain 36B pseudogene 2)
- USP6 (ubiquitin specific peptidase 6)
- URB1 (URB1 ribosome biogenesis factor)
- MCF2 (MCF.2 cell line derived transforming sequence)
- ZNF419 (zinc finger protein 419)
- PLN (phospholamban)
- PLG (plasminogen)
- ST8SIA3 (ST8 alpha-N-acetyl-neuraminide alpha-2,8-sialyltransferase 3)
- HMGB4 (high mobility group box 4)
- SERINC3 (serine incorporator 3)
- TCEA2 (transcription elongation factor A2)
- ZNF264 (zinc finger protein 264)
- DOK6 (docking protein 6)
- KRT73 (keratin 73)
- ST8SIA1 (ST8 alpha-N-acetyl-neuraminide alpha-2,8-sialyltransferase 1)
- SPMAP2 (sperm microtubule associated protein 2)
- OLIG3 (oligodendrocyte transcription factor 3)
- HYAL6P (hyaluronidase 6, pseudogene)
- LTN1 (listerin E3 ubiquitin protein ligase 1)
- TTC29 (tetratricopeptide repeat domain 29)
- ECI2 (enoyl-CoA delta isomerase 2)
- SBNO1 (strawberry notch homolog 1)
- PRKACA (protein kinase cAMP-activated catalytic subunit alpha)
- HSPA1B (heat shock protein family A (Hsp70) member 1B)
- PRKACB (protein kinase cAMP-activated catalytic subunit beta)
- RIOK3 (RIO kinase 3)
- RDX (radixin)
- TMX3 (thioredoxin related transmembrane protein 3)
- HPR (haptoglobin-related protein)
- ZNF805 (zinc finger protein 805)
- LOC340017
- NPW (neuropeptide W)
- TXNDC9 (thioredoxin domain containing 9)
- HELZ (helicase with zinc finger)
- FAM117A (family with sequence similarity 117 member A)
- TSLIG3A (tRNA splicing ligase complex subunit 3A)
- TTC14 (tetratricopeptide repeat domain 14)
- BNC1 (basonuclin zinc finger protein 1)
- ZNF211 (zinc finger protein 211)
- DPP10 (dipeptidyl peptidase like 10)
- LEPROT (leptin receptor overlapping transcript)
- LMAN2L (lectin, mannose binding 2 like)
- MAP7D1 (MAP7 domain containing 1)
- RTL8A (retrotransposon Gag like 8A)
- RAB3GAP2 (RAB3 GTPase activating non-catalytic protein subunit 2)
- GTF3C1 (general transcription factor IIIC subunit 1)
- ASAP1-IT1 (ASAP1 intronic transcript 1)
- ARFGAP1 (ARF GTPase activating protein 1)
- TAS2R10 (taste 2 receptor member 10)
- OTOGL (otogelin like)
- CRYBA2 (crystallin beta A2)
- TRIP4 (thyroid hormone receptor interactor 4)
- MAP3K3 (mitogen-activated protein kinase kinase kinase 3)
- RTN1 (reticulon 1)
- MYO9A (myosin IXA)
- DCTN1 (dynactin subunit 1)
- MAGEB18 (MAGE family member B18)
- NUDT12 (nudix hydrolase 12)
- QKI (QKI, KH domain containing RNA binding)
- TOGARAM1 (TOG array regulator of axonemal microtubules 1)
- NKX3-2 (NK3 homeobox 2)
- FNBP1 (formin binding protein 1)
- UBE2E2 (ubiquitin conjugating enzyme E2 E2)
- MTERF1 (mitochondrial transcription termination factor 1)
- NR3C1 (nuclear receptor subfamily 3 group C member 1)
- LOC100506014
- ZNF45 (zinc finger protein 45)
- SHISA3 (shisa family member 3)
- C11orf87 (chromosome 11 open reading frame 87)
- GHR (growth hormone receptor)
- ACTRT2 (actin related protein T2)
- MIDEAS (mitotic deacetylase associated SANT domain protein)
- STK11IP (serine/threonine kinase 11 interacting protein)
- CHRDL1 (chordin like 1)
- ZFY-AS1 (ZFY antisense RNA 1)
- ZNF614 (zinc finger protein 614)
- THAP2 (THAP domain containing 2)
- ZNF609 (zinc finger protein 609)
- CYTIP (cytohesin 1 interacting protein)
- AGPAT1 (1-acylglycerol-3-phosphate O-acyltransferase 1)
- SYNJ1 (synaptojanin 1)
- KCNK12 (potassium two pore domain channel subfamily K member 12)
- SEC24C (SEC24 homolog C, COPII component)
- ACSM5 (acyl-CoA synthetase medium chain family member 5)
- KANK4 (KN motif and ankyrin repeat domains 4)
- TRPM1 (transient receptor potential cation channel subfamily M member 1)
- SGCG (sarcoglycan gamma)
- SSH2 (slingshot protein phosphatase 2)
- ZNF548 (zinc finger protein 548)
- PMP2 (peripheral myelin protein 2)
- ABL2 (ABL proto-oncogene 2, non-receptor tyrosine kinase)
- HIVEP3 (HIVEP zinc finger 3)
- RTN4 (reticulon 4)
- PCDH7 (protocadherin 7)
- METTL9 (methyltransferase 9, His-X-His N1(pi)-histidine)
- RERG (RAS like estrogen regulated growth inhibitor)
- BIRC6 (baculoviral IAP repeat containing 6)
- RBMS1 (RNA binding motif single stranded interacting protein 1)
- LOC100507065
- ZNF234 (zinc finger protein 234)
- NAP1L2 (nucleosome assembly protein 1 like 2)
- ZNF430 (zinc finger protein 430)
- ADCY2 (adenylate cyclase 2)
- TRAV34 (T cell receptor alpha variable 34)
- GGA3 (golgi associated, gamma adaptin ear containing, ARF binding protein 3)
- ZNF426 (zinc finger protein 426)
- XG (Xg glycoprotein (Xg blood group))
- MEF2D (myocyte enhancer factor 2D)
- PPP6R1 (protein phosphatase 6 regulatory subunit 1)
- TXLNB (taxilin beta)
- AKT2 (AKT serine/threonine kinase 2)
- CABP5 (calcium binding protein 5)
- NDUFV3 (NADH:ubiquinone oxidoreductase subunit V3)
- ZNF512B (zinc finger protein 512B)
- ZNF233 (zinc finger protein 233)
- GBE1 (1,4-alpha-glucan branching enzyme 1)
- ACKR3 (atypical chemokine receptor 3)
- LOC100507221 (uncharacterized LOC100507221)
- KIFAP3 (kinesin associated protein 3)
- RPP30 (ribonuclease P/MRP subunit p30)
- ZNF527 (zinc finger protein 527)
- HDGFL3 (HDGF like 3)
- MBL1P (mannose binding lectin 1, pseudogene)
- NUDT7 (nudix hydrolase 7)
- TMEM212 (transmembrane protein 212)
- TCN2 (transcobalamin 2)
- TTLL9 (tubulin tyrosine ligase like 9)
- ZNFX1 (zinc finger NFX1-type containing 1)
- ANKDD1A (ankyrin repeat and death domain containing 1A)
- ZNF112 (zinc finger protein 112)
- CCDC141 (coiled-coil domain containing 141)
- ZNF875 (zinc finger protein 875)
- PTPN5 (protein tyrosine phosphatase non-receptor type 5)
- RTF2 (replication termination factor 2)
- SAMD4B (sterile alpha motif domain containing 4B)
- SRSF6 (serine and arginine rich splicing factor 6)
- DCAF5 (DDB1 and CUL4 associated factor 5)
- EMB (embigin)
- PDE3A (phosphodiesterase 3A)
- SDHC (succinate dehydrogenase complex subunit C)
- IL1A (interleukin 1 alpha)
- TRIM44 (TRIM family member 44)
